Organism: Homo sapiens
Source: Enrichr library PFOCR Pathways 2023
Set type: genes read from a pathway figure of a published paper
Resource: https://pfocr.wikipathways.org/

Genes (20):
ALOX12, ALOX12B, ALOX15B, ALOX8, CPA3, CYP2C29, CYP2C38, CYP2C39, CYP2C8, EPHX2, GGT6, GPX6, LTA4H, PLA2G10, PRXL2B, PTGDS, PTGES3, PTGIS, PTGS1, PTGS2

Gene list: PMC4515859 F3
Study: PMC4515859
